# GOBP_PEPTIDYL_GLUTAMIC_ACID_MODIFICATION

Organism: Homo sapiens
Source: MSigDB 2026.2.Hs, GO biological process

peptidyl-glutamic acid modification

Members (18):
AGBL3, CEP41, CFAP20, GGCX, NAA20, NAA80, TTLL1, TTLL10, TTLL11, TTLL13, TTLL3, TTLL4, TTLL5, TTLL6, TTLL7, TTLL8, VKORC1, VKORC1L1

Exact source: GO:0018200
